# FOXO1 (forkhead box O1)

Organism: Homo sapiens
Source: ChIP-Atlas target genes
Method: ChIP-seq peaks within 1 kb of the transcription start site, averaged over public experiments; at most 1,000 genes are listed

Genes ranked by mean peak score (1000):
MTRNR2L2, P2RX6, HIBADH, BROX, AIDA, ARRDC3, CBLL1, ETS1, TXNIP, PPP1R11, HBP1, DUSP11, SSC5D, MTRNR2L8, ARID5B, TNIP1, UBL7, MARCHF8, JMJD1C, WDR74, TMX4, TRIB3, LIMD2, KLHDC2, RRM2B,
CNNM3, YTHDC1, TBC1D17, AKT1S1, ABLIM1, KCTD18, NOP14, GRK4, TMEM44, TMEM140, YPEL3, MDM2, SLC25A45, SEC14L1, NUP153, OTUD1, STARD10, SF3B5, UBE2C, WBP1L, GPR19, NRL, CENPM, FOXJ3, CCM2,
NDRG1, ELK3, RALBP1, EZH1, MXI1, ZCCHC3, ELF2, GMEB2, DMRTA2, FUZ, FAM151B, CWF19L1, ETV5, SOX12, WDR48, SCN11A, DCAF11, IL16, AMZ2, TMEM167B, CDKL3, NDUFAF6, TSFM, PPM1A, HAPSTR1,
OSTF1, NMRK1, HEXB, ANKRD13A, UBE2B, NEGR1, SMIM30, TRIB1, KCNMB2, KIZ, PLEKHM3, IQSEC3, NCF1, GFI1B, DHX40, MAP2K3, ZNF106, DNAJB2, ATF3, KLHL24, POLR1H, HBB, PTBP3, JUNB, PHF3,
LTB, SLC29A3, LNPEP, RABGAP1L, PIK3IP1, TSC1, MDC1, RAP2A, TTI2, FRA10AC1, HACL1, BTD, DHX8, CREBL2, SIDT2, STK11, ZER1, DHX30, CHIC2, TPRG1L, RASA2, ATP5MG, GGNBP2, TDP1, GET4,
DHTKD1, RANBP2, SLC12A6, TTC21A, GORASP1, NPAS4, SNAI2, TBC1D14, POU2AF1, CUL2, ARIH1, NCOA5, CCNL1, PHLPP1, MTMR14, CSNK1E, CKAP2, NKIRAS1, CITED2, SSH2, CCNE2, PTTG1IP, CFLAR, DPEP2, NIBAN3,
EAPP, FIS1, HARBI1, ATG13, PERCC1, EIF3D, COQ8A, BZW1, MSL2, NR1D2, CD55, POLD4, LOC644090, PI4K2A, DHDDS, ZNF559-ZNF177, ZNF559, ANK1, HMGB1, AP2B1, SLC45A4, KDM1A, FNTA, RRP8, ILK,
RPS6KA5, DGLUCY, OGFRL1, POLDIP3, CCL4L2, CCL4, CCNDBP1, RGPD8, RGPD5, DYNLRB2, PDE4D, RGPD6, EFCAB11, NCOA3, LTBP1, ASB8, SYTL2, FGD4, PTK6, LHX6, TRMO, RASSF2, ZGPAT, ARFRP1, SPTBN1,
SSU72, WASF2, MCM7, AP4M1, XTBD1, DDX46, HEXIM2, ARHGEF1, SLC43A2, TRIM23, TRAPPC13, SHLD3, ITPR2, PGS1, MAT2B, PIGK, RUNX1, SASH1, STAG2, SPATA13, CDYL, TFAP4, LRRC59, ZNF250, KEAP1,
TINF2, TBPL1, BCAS3, CCDC88A, PCMTD1, NFKBIA, ABCF1, KDM4A, UHRF2, KPNA3, ATAD2B, ABHD4, TNFRSF10B, SRSF10, INTS4, ANKRD40, CENPC, FOXO1, DNAJB1, SPHK2, RPL18, CTDSP2, WBP2, CEP135, HSP90AA1,
CSPP1, MRPS15, SMAD2, CEP63, ANAPC13, WDHD1, SOCS4, NFIA, BBC3, MUSTN1, ZCCHC4, CSRP1, ZNF787, DENND4A, INSR, AUH, KAT6A, EMC9, ABTB1, CLP1, GSDME, DPY19L4, XKR7, TIMM9, KIAA0586,
TBL1X, CHMP7, ADORA2A, MAP3K7CL, JAK1, TSC22D4, SLC16A7, ODC1, FAM227B, DTWD1, RAB37, MAZ, GATM, ZZZ3, TACC1, USPL1, DUSP6, NCBP3, GPT2, STAT1, EHBP1, NUF2, PPP1CC, PCBP2, SLC39A10,
VGLL4, THUMPD3, FAM8A1, NNMT, SASS6, HPN, CDK5RAP1, PNPLA7, DDX42, CCDC47, TNRC6B, RPS27L, KISS1R, UBE3C, SIRT1, INTS6, AKAP9, PFDN4, PARN, SRSF1, NEIL1, FBXO32, NOTCH2NLC, ASNSD1, ASDURF,
ARL14EP, CCDC146, UCHL5, RO60, RSU1, FBXO31, FMR1, FCHO2, ISCA1, LDLRAD4, AMPD3, ZBTB10, PKIG, GFUS, ARID5A, ARHGEF10L, ZBTB45, WDR20, RABGGTA, ZEB1, DRAP1, C11orf68, SH3PXD2A, MAML3, SVIP,
CDC25C, RPS3A, SECISBP2, PDAP1, FAM53C, BUD31, HMGB2, MCHR1, ISG20, XRN2, DZIP3, CIP2A, CDK13, IST1, TRMT1, TECR, TSG101, ATAD5, RAD21, CCDC91, UBC, SH2B1, CLASP2, TANK, UBE2Z,
SSTR5, PLAT, KAT6B, JAML, ZFP36L1, FANK1, EEF1AKMT2, MTMR4, RNF103-CHMP3, RMND5A, ANKRD46, ZNF547, TRAPPC2B, PIP4P1, SPART, TPP2, COPS4, CEP68, TMBIM6, DSTYK, KAT2B, RAPGEF2, COX7A2, ZNF3, BCL2L11,
SMAD7, ATG101, STK35, FAM76B, CEP57, MRPL12, PIM1, LRRC47, EXOSC2, NOTCH2NLA, VASP, NFE2L2, MRPL34, CNPY3, RIF1, DLC1, CHCHD5, LY9, MAD2L1BP, ANKRD28, VPS35L, HTR5A, ZNF446, ZNF248, LOC388282,
PCGF5, CNPPD1, RFFL, XRN1, BMAL1, GEMIN7, PHLDA1, GAS1, EXO1, SEPTIN7, DPP9, MYADM, SLC39A13, VTA1, NMBR, FBXL4, LRRC37A3, FAM228B, RPS7, MARCHF7, BAZ2A, TLE1, ZNF23, ULK4, SLC26A11,
SGSH, ZNF627, PLK3, PIGF, CRIPT, BCLAF1, TNKS, ARHGAP25, LAIR1, ZSCAN32, ZNF174, CALM2, CACYBP, HNMT, RBPJ, SDK1, GABPB1, LAP3, WDFY4, CRTC2, PXK, SYNRG, DCLRE1C, FBXL3, RPL27,
CHD1L, JADE2, SLC39A7, RXRB, ZNF687, MAP3K8, MIS18BP1, CAPRIN2, MNS1, KANSL1L, FRAT2, VPS37C, RETREG2, SFXN5, RRN3, CDIPT, MTMR9, ARSG, CAMTA1, WDR25, WARS1, PNPLA8, ZFP62, SEC62, VNN3P,
SETX, RBM25, IDE, SNAPC3, COXFA4, UBFD1, EARS2, DUSP22, TXNDC9, EIF5B, TIMM10, NOTCH2, EBAG9, OGDH, TFB2M, CNST, ZNF670, ZBTB20, SNAP29, PI4KA, CRY2, ATXN7, TSEN34, DDX19B, DBNDD1,
ARIH2, SLC44A1, SPIDR, MAN1B1, KDSR, LRRC2, EVC, PIKFYVE, IL21R, TMEM237, PCM1, APPL2, CAP1, MVB12A, RAPGEF6, FOXP1, PRPSAP1, ASNS, STARD7, SUPT7L, SLC4A1AP, PAXBP1, NKIRAS2, MRPS11, MRPL46,
PPWD1, EPS15, CENPK, GNAI2, CNOT8, IFT88, L3HYPDH, JKAMP, ERBB3, CPLX2, TNRC18, ARNT, PSMD8, TTC3, CHKA, RBSN, ZAR1L, BRCA2, ELF1, TRIM37, PIK3R2, RMDN1, ZBTB2, SORT1, MBOAT7,
INTS10, CNIH1, SRPRA, UXS1, SRSF5, U2SURP, ZNF408, ARHGAP1, ZNF398, ECT2, KRI1, SEPTIN9, CCT7, TRMT6, MCM8, PRADC1, STX7, MRPL44, RNF19A, ATP8A1, CIPC, SNRPE, RPS29, BTRC, APOL2,
HAT1, PKM, TMBIM4, IRAG2, CAPN7, NME1-NME2, NME1, MRPS23, PPP6R1, SETDB2, ICE2, BST2, SMIM14, ELL2, HEXIM1, TADA1, MOB1A, DDX41, PLBD2, CYRIB, MELTF, HES1, CCPG1, PIERCE2, WDR41,
RFESD, VMAC, RNF125, NDUFA11, RPL36AL, MGAT2, RAD52, AQP3, BRD3, INTS5, SLC38A2, ZBTB25, ZBTB1, CEP120, C9orf72, ZSWIM8, TBX18, RBBP5, MDM4, MEA1, KLHDC3, RHOQ, ATP6V1E2, METTL18, FIRRM,
SPIN1, TRIM44, SPAST, EIF1AD, BANF1, MOB4, SF3A3, DNAJC7, BRIX1, BOD1L1, RPRD1A, SCRN3, NIP7, COG8, CIRSR, CFAP20, CHD1, MBTPS1, UBQLN1, FNBP4, COQ2, STX16, CUL4B, ZNF302, WIPI2,
POLQ, PEX3, ADAT2, CCDC107, STAM, TRNT1, WTAP, SOD2, SELENOP, FAM135A, ZNF266, TMEM123, PRRC2A, CRY1, TKFC, DDB1, ADRM1, MTF2, PPM1H, C18orf32, KRAS, XPO6, IP6K1, ING5, PKP4,
CDK19, RPAIN, NUP88, ZNF668, RWDD3, CD63, TMEM131, INTS12, GSTCD, PRCP, FBXO4, TSPAN31, PAIP2B, SP7, PIAS1, IRF2BPL, HPS3, DDX18, KCNN3, SEC31A, KDM3B, PCMTD2, RFX1, ZNF441, PELO,
ITGA1, CRNKL1, CFAP61, LRRC58, SYNJ1, TGIF1, SREBF2, CDK6, KAZALD1, ZFP69B, DCAKD, UBXN7, TNFAIP3, FZD5, EEIG2, CRBN, MBD6, FAM47E, UBA6, UBXN6, CCNT1, CORO2B, NOL7, AKAP13, DEK,
BIK, NOTCH2NLB, CCL3, OST4, ASF1B, RHBDD1, BACH1, CHPF2, POLR2D, HDAC9, ZNRF1, TIMM13, MLLT10, RNF141, RMND1, DCPH1, SLC35E2B, IFITM3, GABARAPL1, RPS14, VPS53, INPP4B, DIAPH1, BBS2, FGA,
NBPF1, RCL1, ATP9B, ZNF585B, MRPS18C, HELQ, HECTD1, PSMD5, EFCAB5, CNOT2, KANSL3, TPR, ODR4, COPS8, RFC2, ADPRS, PJA2, GNA13, SERP1, EIF2A, ZNF142, MRPL40, LRP10, HIRA, BCS1L,
SEH1L, IFT46, MPC1, OCLN, OGG1, NR2C1, BORCS5, RAD50, FBXO10, FLCN, ZFP36L2, CACUL1, PPCDC, ELMO1, TMEM243, ITM2C, PARP1, CDK17, LMO7, FDX1, ATF7IP, SH3GLB1, ZNF614, MRPS10, NEMP1,
ZNF341, DDX5, GTF2E2, APOLD1, SH2D3C, TCP11L2, PACSIN2, MAST4, ACTR6, ARSB, TUFM, ANKRD36, SWAP70, CREBRF, NEURL2, CTSA, SPRY2, CYBA, WDR4, UQCC3, LBHD1, CXCR5, CYP20A1, ATP2B1, USP9X,
RCOR1, AHI1, PARL, LAMTOR5, STAU1, MED23, SFT2D3, SMC3, AMD1, OXR1, TNK2, CLCC1, RPAP3, CSRNP1, TXLNB, TNFAIP1, PARD6B, IFT20, TIA1, PNRC1, RBM22, GCLM, NR3C1, GNB4, SLF2,
PNKD, GTPBP8, ANAPC15, RCN2, ADCY7, EXOSC8, CYP51A1, GTF2A2, SLC3A2, SRRM3, POR, MMUT, CENPQ, RNF149, GLRA1, CD47, ACSL3, ABT1, FRAT1, SLC35A1, MTMR12, ZNF48, RNF44, NSFL1C, SPAG9,
PKD1, SCYL3, ZSCAN25, BNIP3L, TRIAP1, TMCC1, PCMT1, ABI1, RPL18A, BCAR3, SLC22A4, TCP1, MRPL18, BAIAP2, RBM6, ESYT2, CDCA7L, YWHAZ, TJP1, CCZ1B, NFU1, TPD52L2, PBXIP1, TUBG1, RETREG3,
FBXO8, CEP44, UGCG, EFCAB13, YPEL1, SAP30, ERCC1, CCDC117, ADI1, DCP1B, EIF3G, SLC25A36, SRSF2, MFSD11, THAP5, PRKRA, PJVK, DNAJB9, CSGALNACT2, RAB5B, MGAT1, LZTR1, ALG10B, DDIAS, TIGD1,
HPCAL1, EIF4E2, ANKRD13D, YPEL5, CCL3L3, CCL3L1, ZNF326, NAA38, CYB5D1, TLN1, CREB3, FZR1, ZNF212, LATS1, SSRP1, PSIP1, TUT1, ETFDH, C4orf46, PRORP, PPP2R3C, HNRNPD, COPS7A, YAF2, SBDS,
PARP4, SLC39A3, RAB4B, HSPE1-MOB4, HSPE1, HSPD1, ZNF397, RPL5, TRIP4, GREM1, CELSR3, ANXA2R, POLR3E, ZNF529, UGGT1, BCAT1, SPATC1L, N4BP2L2, TIMM22, BIRC3, ANKRD36C, SNX5, MGME1, FAM120B, TMEM242
